Organism: Homo sapiens
Source: Harmonizome dataset HMDB Metabolites of Enzymes
Set type: metabolite
Association: protein-metabolite associations by manual literature curation
Measurement: association by literature curation

Genes (34):
- CPT1B (carnitine palmitoyltransferase 1B)
- DGAT2 (diacylglycerol O-acyltransferase 2)
- MOGAT3 (monoacylglycerol O-acyltransferase 3)
- PNPLA3 (patatin like domain 3, 1-acylglycerol-3-phosphate O-acyltransferase)
- LIPC (lipase C, hepatic type)
- CD36 (CD36 molecule (CD36 blood group))
- CPT2 (carnitine palmitoyltransferase 2)
- CEL (carboxyl ester lipase)
- MOGAT2 (monoacylglycerol O-acyltransferase 2)
- SLC27A1 (solute carrier family 27 member 1)
- LIPE (lipase E, hormone sensitive type)
- APOA4 (apolipoprotein A4)
- MGLL (monoglyceride lipase)
- PNPLA4 (patatin like domain 4, phospholipase and triacylglycerol lipase)
- CPT1A (carnitine palmitoyltransferase 1A)
- PNLIPRP2 (pancreatic lipase related protein 2 (gene/pseudogene))
- APOB (apolipoprotein B)
- LIPA (lipase A, lysosomal acid type)
- MTTP (microsomal triglyceride transfer protein)
- APOA1 (apolipoprotein A1)
- DGAT1 (diacylglycerol O-acyltransferase 1)
- CETP (cholesteryl ester transfer protein)
- LIPG (lipase G, endothelial type)
- P4HB (prolyl 4-hydroxylase subunit beta)
- LIPF (lipase F, gastric type)
- LPL (lipoprotein lipase)
- APOE (apolipoprotein E)
- CES1 (carboxylesterase 1)
- APOA5 (apolipoprotein A5)
- APOC3 (apolipoprotein C3)
- PLB1 (phospholipase B1)
- PNLIPRP1 (pancreatic lipase related protein 1)
- MOGAT1 (monoacylglycerol O-acyltransferase 1)
- PNLIP (pancreatic lipase)

Gene set: TG(18:3(6Z,9Z,12Z)/20:3(5Z,8Z,11Z)/22:5(7Z,10Z,13Z,16Z,19Z))
Link: http://www.hmdb.ca/metabolites/HMDB53024
